Cell type: Myeloid cell, Pancreas, Pancreatic Cancer
Species: Mus musculus
Database: CellMarker 2.0
Cell Ontology: CL:0000763
Papers: Extrinsic KRAS Signaling Shapes the Pancreatic Microenvironment Through Fibroblast Reprogramming. Cellular and molecular gastroenterology and hepatology 2022 (PMID 35245687)
Tissue: Pancreas
Condition: Pancreatic Cancer

Marker genes (2):
- Ptprc (protein tyrosine phosphatase receptor type C): experiment (PMID 35245687)
- Itgam (integrin alpha M): experiment (PMID 35245687)
